# NKX2-2 (NK2 homeobox 2)

Organism: Homo sapiens
Source: TransmiR v3, ChIP-seq

Level 1: binding at a predicted promoter (5):
- hsa-mir-629
- hsa-mir-10396a
- hsa-mir-3648-2
- hsa-mir-640
- hsa-mir-3143

Level 2: binding at a promoter supported by high-throughput data (8):
hsa-mir-301a, hsa-mir-454, hsa-mir-4750, hsa-mir-6749, hsa-mir-6750, hsa-mir-6816, hsa-mir-6848, hsa-mir-8086
